hsa-miR-4252
Homo sapiens, Harmonizome dataset TargetScan Predicted Conserved microRNA Targets

Link: http://www.targetscan.org/cgi-bin/targetscan/vert_70/targetscan.cgi?mirg=hsa-miR-4252
Set type: microRNA
Association: target gene-microRNA associations predicted using conserved miRNA seed sequences
Measurement: association by computational motif search

Genes (250):
RNF185, ARID4B, DAAM1, EIF5A2, PDCD10, PRKG1, ARNT, NAP1L4, LSM1, FNDC3A, SAE1, ADAMTSL3, JRKL, SDC2, TMEM263, KHDC4, LETM2, FHIP1B, AKIRIN2, SMG1, RELN, ZFYVE16, AGBL5, KRT1, CITED2,
AKIRIN1, TTC7B, NEBL, KLHL3, SRGAP2, FBXO21, KAT7, WDR45, OSBPL2, DYRK2, BACE1, TRNP1, ABCG8, RCL1, ADCY2, ZNF706, FCHSD2, DSTYK, GJB4, AGO1, MMP14, HECTD2, WASF1, GNB4, RHPN2,
VPS37A, SEL1L, TTLL6, CA12, LDAH, WIPI2, TNKS, BANF1, TNF, GABRA4, MED13, HAP1, PARD6G, HPSE2, TRIM44, KIT, E2F4, LMOD1, CRCP, STK16, TMEM198, BCLAF3, FAM53C, PALM2AKAP2, RAB2A,
NR3C2, SLC39A10, AADACL3, GARS1, EFNB3, AKAP11, DOCK7, RCC1, RYBP, SAT1, TRMT10B, MRPS16, SLC37A4, MTMR4, CA7, STAG3L4, LMTK2, TFAP2A, C2orf68, PDIA6, GRPEL1, PTEN, SUFU, SLC2A13, SAMD4B,
SLC17A7, YPEL2, DCAF7, KDM5B, TBX15, CDK17, SOX5, STAMBP, DDX3X, WIZ, TIA1, ST8SIA2, LETMD1, NOS1, NALF2, DOC2A, PIP4K2B, TNRC6A, FEM1C, CSRNP3, QPRT, EPAS1, PAPOLG, PMEPA1, GLG1,
ENGASE, PRR16, GGNBP2, BACH2, MED1, DAGLA, FOXK1, MGAT1, KPNA4, MAGED1, IGSF3, FBXO11, SHROOM3, MRTFB, RLIM, CRKL, CNR1, ARPP19, SKP1, FOXO4, JPH3, ZBTB43, PPP2R5C, CMKLR1, CDKN1B,
ID2, TMED10, MN1, PPP1R12A, ERC2, CACNA1B, DNAJB5, JAK1, C6orf89, SYNGR1, GAPVD1, LRRC18, EPC2, ASIC1, PTAR1, RIC8B, SHISA6, TMEM98, ZSWIM6, UBE3C, SLC16A6, MSL1, MGA, RAB5B, ENOSF1,
DLGAP3, NDEL1, AFF1, STARD13, MEPCE, PKN2, ZNF710, NKTR, HPN, CEMIP2, COPS2, ZFP91, FAM133B, EEF2K, FAM20B, WAPL, PGM2L1, SETD1A, VGLL2, GIGYF1, FBXW7, KCNK10, KCTD7, HIC1, DBNDD1,
CHD3, ERO1B, BMF, XRRA1, TPRG1, CTNNBIP1, RUNX1T1, HDAC4, ELK1, TAOK1, NPTX1, MBNL1, ARHGAP19, MYOG, RTF1, LPIN2, TGFBR1, PARVA, CCDC50, SLC5A3, ZCCHC14, SUSD5, CREB5, LCOR, ATP1B2,
IBA57, INO80D, CADM2, RBM12, ZNF24, PURB, ETNK1, PRICKLE2, STUM, SPRY4, PRKCE, SLC6A17, SLITRK4, RBM8A, IGF2BP1, RAB3B, RASGRF1, MAVS, IGF2, TRIQK, SCAI, ANTXR2, PAX7, N4BP3, ZKSCAN2
